Organism: Homo sapiens
Source: Enrichr library Rare Diseases GeneRIF Gene Lists
Set type: genes associated with a disease
Resource: https://www.ncbi.nlm.nih.gov/gene/about-generif

Genes (91):
- ACHE (acetylcholinesterase (Yt blood group))
- ADRM1 (ADRM1 26S proteasome ubiquitin receptor)
- ANXA4 (annexin A4)
- BACH2 (BACH transcriptional regulator 2)
- BCL10 (BCL10 immune signaling adaptor)
- BMI1 (BMI1 proto-oncogene, polycomb ring finger)
- BRAF (B-Raf proto-oncogene, serine/threonine kinase)
- BRCA1 (BRCA1 DNA repair associated)
- BRCA2 (BRCA2 DNA repair associated)
- CALD1 (caldesmon 1)
- CD44 (CD44 molecule (IN blood group))
- CDC25B (cell division cycle 25B)
- CDH1 (cadherin 1)
- CDKN1B (cyclin dependent kinase inhibitor 1B)
- CDKN2A (cyclin dependent kinase inhibitor 2A)
- CFL1 (cofilin 1)
- CLDN3 (claudin 3)
- CLDN4 (claudin 4)
- CLDN5 (claudin 5)
- CLU (clusterin)
- DEK (DEK proto-oncogene)
- DKK1 (dickkopf Wnt signaling pathway inhibitor 1)
- DUSP1 (dual specificity phosphatase 1)
- EFNB2 (ephrin B2)
- EGFR (epidermal growth factor receptor)
- ENG (endoglin)
- EPCAM (epithelial cell adhesion molecule)
- EPHB4 (EPH receptor B4)
- ERBB2 (erb-b2 receptor tyrosine kinase 2)
- ERCC1 (ERCC excision repair 1, endonuclease non-catalytic subunit)
- ESR1 (estrogen receptor 1)
- ETV6 (ETS variant transcription factor 6)
- FSCN1 (fascin actin-bundling protein 1)
- FSHR (follicle stimulating hormone receptor)
- GALR1 (galanin receptor 1)
- GHRH (growth hormone releasing hormone)
- GRIA2 (glutamate ionotropic receptor AMPA type subunit 2)
- HIF1A (hypoxia inducible factor 1 subunit alpha)
- HMGA2 (high mobility group AT-hook 2)
- HMMR (hyaluronan mediated motility receptor)
- HSPE1 (heat shock protein family E (Hsp10) member 1)
- IGF2BP3 (insulin like growth factor 2 mRNA binding protein 3)
- IL1A (interleukin 1 alpha)
- INPP1 (inositol polyphosphate-1-phosphatase)
- KIT (KIT proto-oncogene, receptor tyrosine kinase)
- KLK10 (kallikrein related peptidase 10)
- KLK6 (kallikrein related peptidase 6)
- KRAS (KRas proto-oncogene, GTPase)
- KRT14 (keratin 14)
- KRT20 (keratin 20)
- KRT7 (keratin 7)
- LEP (leptin)
- LY75 (lymphocyte antigen 75)
- MIR224 (microRNA 224)
- MIR30A (microRNA 30a)
- MIR30E (microRNA 30e)
- MKI67 (marker of proliferation Ki-67)
- MLH1 (mutL homolog 1)
- MME (membrane metalloendopeptidase)
- MMP2 (matrix metallopeptidase 2)
- MMP9 (matrix metallopeptidase 9)
- MSH2 (mutS homolog 2)
- MSH6 (mutS homolog 6)
- MUC16 (mucin 16, cell surface associated)
- NOS2 (nitric oxide synthase 2)
- NOTCH1 (notch receptor 1)
- NTRK3 (neurotrophic receptor tyrosine kinase 3)
- OVGP1 (oviductal glycoprotein 1)
- PALB2 (partner and localizer of BRCA2)
- PAX2 (paired box 2)
- PAX8 (paired box 8)
- PIK3CA (phosphatidylinositol-4,5-bisphosphate 3-kinase catalytic subunit alpha)
- POSTN (periostin)
- PRKCD (protein kinase C delta)
- PROM1 (prominin 1)
- PTRH2 (peptidyl-tRNA hydrolase 2)
- RUNX1 (RUNX family transcription factor 1)
- S100A4 (S100 calcium binding protein A4)
- SCTR (secretin receptor)
- SELENBP1 (selenium binding protein 1)
- SFN (stratifin)
- SLC2A1 (solute carrier family 2 member 1)
- SPAG9 (sperm associated antigen 9)
- SPINK1 (serine peptidase inhibitor Kazal type 1)
- SRSF1 (serine and arginine rich splicing factor 1)
- STAT1 (signal transducer and activator of transcription 1)
- TP53 (tumor protein p53)
- TP63 (tumor protein p63)
- TRA2B (transformer 2 beta homolog)
- WT1 (WT1 transcription factor)
- XPC (XPC complex subunit, DNA damage recognition and repair factor)

Set: Papillary cystadenocarcinoma
